# GO0051260 protein homooligomerization

Organism: Rattus norvegicus
Source: miEAA, miRWalk GO mature

microRNAs (13):
- rno-let-7a-5p
- rno-let-7d-5p
- rno-let-7e
- rno-let-7e-5p
- rno-miR-1-3p
- rno-miR-100-5p
- rno-miR-145-5p
- rno-miR-223-3p
- rno-miR-30a-3p
- rno-miR-383-5p
- rno-miR-494-3p
- rno-miR-99a-5p
- rno-miR-99b-5p
